# ZNF443 (zinc finger protein 443)

Organism: Homo sapiens
Source: ChEA3 tissue library, muscle
Content: genes co-expressed with the factor in samples of this tissue

Co-expressed genes (300):
FANCM, ZW10, CEP70, SPAST, TBC1D31, ZBTB6, FIGNL1, ZNF658, ATG5, ZNF484, CEBPZ, FOXN2, CHUK, ZNF304, BARD1, EEF1AKMT2, ZNF510, SUV39H2, UBA2, ZNF614, FASTKD2, GTF2E1, ZNF644, ZNF569, INTS2,
RBAK, ZNF184, ZNF45, RNF139, ZNF501, ZNF823, ZNF189, NUP43, MARCHF7, ZNF17, FSBP, DNA2, AL356053.1, ABCD3, GPBP1L1, SWT1, POLR2B, ZNF227, CEP192, ZZZ3, RBM27, TRAPPC8, LIN54, ZHX1, OPA1,
NAA15, TFAM, SLC30A9, AHCTF1, DNAJA2, CCDC7, LTN1, WAPL, ZNF461, R3HCC1L, MRPL50, ZNF770, ALKBH8, ABHD10, ZNF14, CRNKL1, IBTK, ZNF256, TAF5, TGS1, AP5M1, C14orf39, MSH3, ZFP30, FBXO28,
GTF3C3, ATAD2, ZNF790, TBCCD1, ZNF799, THAP9, CATSPERE, ATF2, MTREX, ZNF649, CCDC18, SP3, INTS8, TOPBP1, ZNF887P, ZMYM4, CEP44, CEP97, LRRC40, TTI1, AGGF1, DDX20, ZNF879, ZNF680, NUP54,
NUP155, KBTBD7, PRMT9, ZNF625, ZNF627, ARMCX5, USP37, XPO1, CEP295, SMU1, CEP128, LIN7C, GPBP1, ZNF607, CWC22, RANBP6, ZFP62, DCLRE1A, ZNF491, ZKSCAN5, CCDC138, SNRNP40, MSANTD4, ZFP1, LCORL,
KBTBD6, TSNAX, POLA1, SLF1, CCNT1, DBF4, RBL1, MCM8, ZNF197, NOC3L, G3BP1, ERCC6L2, ORC2, SET, RAD54B, TRIM23, HFM1, KIF20B, C2orf42, G2E3, ASNSD1, MTBP, RP11-307P22.1, SRBD1, ZNF180,
MPHOSPH9, ZNF613, KIF15, AGTPBP1, DNM1L, ZNF615, ITCH, KRIT1, URI1, TTK, GIN1, ZNF30, CKAP5, NOL11, WDCP, ARMC1, GMPS, ZNF606, CARNMT1, ZNF776, POLQ, ANAPC1, ZNF112, TIGD2, CAPZA2,
LARP4, ZNF146, DSCC1, RSBN1L, MYNN, AL109923.1, GTF2A1, GLMN, MIER3, ZNF709, BLOC1S5, PEX13, VMA21, SGO2, ZCCHC4, TNPO3, RAP2A, WDR3, YOD1, RB1CC1, SLC30A6, ZNF24, AURKA, CENPE, THAP12,
ANKAR, KIF18A, ORC1, ASF1A, SIKE1, ZNF639, EED, WDR75, AASDH, NSMCE2, BUB1B, CMTR2, NFXL1, POT1, CDK8, FANCL, PRIM1, DLGAP5, XRCC5, PCGF6, RBMXL1, ZNF518B, ABRAXAS2, PDCD2, NBN,
BRCA1, MIS18BP1, ZNF420, ZSCAN20, BCLAF1, THAP5, C1orf74, DCP2, LMNB1, LNPK, MAP3K4, SNX13, BNIP2, ZNF530, PDIK1L, ZNF367, PIK3R4, TRMT5, ZNF12, KIF2C, EIF2A, AZIN1, LMBRD2, SCAF8, ASPM,
SMAD5, ZNF658B, COPS3, COP1, ZFX, MRPS30, SMC2, ZDHHC2, PTAR1, TAF2, UFL1, CAMSAP2, TADA1, STYX, ZNF148, ZNF417, EIF2S1, C8orf76, ZMYM1, MRPL19, RHOT1, SENP5, ZNF805, WDR12, CIP2A,
NCAPG, MAPK6, ARL5A, CCNG1, PNRC2, INTS7, RMP64, UTP15, PTPN4, RAD21, ING3, FBXO38, NIF3L1, ZNF543, ZNF132, POMK, SCLT1, CDKAL1, ZNF573, TMEM209, NUP35, RO60, BAG5, ZFAND4, EXOSC2
